microRNA set: OXNAD1
Species: Homo sapiens
Database: miEAA, miRTarBase mature

microRNAs (5):
- hsa-let-7b-5p
- hsa-miR-155-5p
- hsa-miR-16-5p
- hsa-miR-218-5p
- hsa-miR-375-3p
